Organism: Homo sapiens
Source: Probes & Drugs

Targets (4):
- EPHA4 (EPH receptor A4): biochemical pActivity 5.0
- GROS: biochemical pActivity 6.21
- PKM (pyruvate kinase M1/2): biochemical pActivity 5.0
- GROL: biochemical pActivity 6.21

Compound: EPHA4 antagonist-1
